Organism: Homo sapiens
Source: miEAA, miRPathDB Reactome mature

microRNAs (8):
hsa-miR-6834-5p, hsa-miR-664a-3p, hsa-miR-526b-5p, hsa-miR-182-5p, hsa-miR-6756-5p, hsa-miR-6827-5p, hsa-miR-5696, hsa-miR-6766-5p

microRNA set: CREB phosphorylation
